Organism: Caenorhabditis elegans
Source: Alliance of Genome Resources disease annotations
Evidence codes: IEA electronic annotation

Associated genes (1):
- maf-1 (Neural retina-specific leucine zipper protein): implicated via orthology, IEA based on MAF (Hsa)

Disease: Ayme-Gripp syndrome
A syndrome characterized by congenital cataracts, sensorineural hearing loss, intellectual disability, seizures, brachycephaly, a distinctive flat facial appearance, and reduced growth that has material basis in heterozygous mutation in MAF on chromosome 16q23.2.
Identifier: DOID:0111688
Synonyms: AYGRP; congenital cataracts with sensorineural deafness, Down syndrome-like facial appearance, short stature, and mental retardation
Parent terms: is a autosomal dominant disease; is a sensorineural hearing loss; is a intellectual disability; is a syndrome; is a cataract; is a Facies; is a Growth Disorders
